microRNA set: regulation of actin polymerization or depolymerization (GO:0008064)
Species: Mus musculus
Database: miEAA, GO Annotations indirect mature

microRNAs (5):
- mmu-miR-124-3p
- mmu-miR-3087-3p
- mmu-miR-320-3p
- mmu-miR-3470b
- mmu-miR-362-5p
